BL1316 (GSK3B)
Homo sapiens, Harmonizome dataset NURSA Protein Complexes

Set type: protein complex
Association: protein-protein complex associations by identification of protein in complex recovered using IP-MS
Measurement: protein complex by immuno-precipitation followed by mass spectrometry

Genes (66):
ACTG1, ACTG2, AIMP1, AIMP2, ANKRD24, APC, APOL2, ARHGAP40, AXIN1, C4B, CCDC57, DARS1, DDR2, DNAH10, DNAJA1, EEF1A1, EEF1A2, EIF4A3, EPRS1, EXOSC4, FHL3, GBP1, GIMAP2, GSK3B, HNRNPU,
HSD17B4, HSP90AB1, HSPA1B, HSPA2, HSPA5, HSPA6, HSPA8, HSPB1, IARS1, IGFBP3, KARS1, LARS1, LRRK2, MAP3K6, MARS1, MICAL2, MPND, NT5C3A, PCBP1, PCBP2, PFKP, POLD2, PRSS48, QARS, RARS1,
RFC2, RPL13, RPLP0, SIRAL1, SQSTM1, SRPX, TARS1, TCEAL9, TUBA1C, TUBA3E, TUBB, TUBB2A, TUBB6, VIM, YBX1, ZNF804A
